PMC7262600-mmc3.xlsx-DEG-RUNX1c Negative - Up-Regulated Genes
Homo sapiens, Enrichr library Rummagene signatures

Study: PMC7262600
Set type: gene sets mined from supplementary tables of open-access papers
Resource: https://rummagene.com/

Labelled up (665):
RUBCN, SIPA1L1, PIK3CD, SMCO4, TMEM176A, IL1R1, CLEC2D, SLAMF7, CPQ, TNFRSF10B, KYNU, SGSH, SLC35F6, CMKLR1, EPB41L3, TREM2, CREBL2, RNASE1, RCAN1, IFI30, SRA1, HLX, TMEM71, BTN2A2, CARD11,
CXCL2, TIAM1, PILRB, CD300LB, RBKS, CYSLTR1, BCL11A, GNPTAB, TVP23A, ADGRG5, OLIG1, CSRP2, IGFLR1, JCHAIN, MALT1, TNFRSF10C, DPYSL2, TNP1, OAS2, TTC39C, GGT5, PTPRK, SBNO2, SPATA6, NME2,
IFI35, IRF2BPL, GRAMD1B, SLC18B1, FCGRT, CAMSAP2, IGFBP5, BEST1, KCNA5, SLCO2B1, SPATS2L, C1QA, CLDND1, ADAP2, TNS3, TTYH2, FMNL2, ZFP36L1, TPK1, NLRP1, CAMK2D, IRF5, MMP19, RTN1, HLA-DMA,
LAMP5, KLF4, MTUS1, SLC16A10, RAP2A, SLC8A1, NME1-NME2, CD274, TRIM38, NLRP3, TYMP, RFTN1, IFIT1B, KL, DAPP1, LILRA3, ALDH7A1, CTSS, EVI2B, CCR7, SCARB2, DTX4, SLC11A1, ZNF532, GPRIN3,
RBM47, CD80, HP, SMARCA1, TBC1D12, DPYD, ATP2B1, CCDC50, FTL, KCTD12, LPAR6, ADAM28, FPR1, OGFRL1, KCNE5, RASSF4, TOX, HIP1, CLNK, TRIM34, POU2F2, MLKL, RGS2, CD163, MAFB,
FOLR2, PARM1, SCIMP, CEBPB, SOX2, PTGER4, PDK4, CYTH4, CCL24, CLEC10A, SEMA3C, DDT, PXDC1, CLEC7A, RCBTB2, LITAF, SDC2, NCF1, PRKCA, GNGT2, BCL3, OASL, CEP68, CASP4, IL1RN,
SNX18, ASIC1, FXYD6, GLRX, ARHGEF40, ATP10A, BMF, RHBDF2, HFE, MYOF, PRAM1, VDR, CC2D2A, DEXI, ABCA1, FXYD6P3, SLA, PCM1, ITPRIPL2, RETN, ABI3, QKI, TRIM71, TASL, NRP1,
TLR4, DHRS3, SPECC1, ASS1, SNX8, IL21R, HLA-DOA, SLITRK4, TLR6, YPEL2, DPP4, STAMBPL1, ENPP2, NMRK1, MS4A7, MYO1B, PADI2, C1QC, ASGR2, FAM219B, ADAM9, ABCA6, RNASE4, ELK3, CCR6,
RAPGEF1, MRC1, RNF125, HOXA9, SLC7A7, GPR162, ITGB2, PAK1, IL10, TFEC, OLFML2B, DENND3, DIAPH2, GPC4, CD93, IL6R, GLIPR2, TMEM176B, RGL1, SLC37A2, GFRA2, MPZL1, TXLNB, CABYR, MOB3B,
KCNK13, TYROBP, PLEKHO1, BTN2A1, PSTPIP1, SASH3, TNFRSF10A, IGSF6, TGFBI, USP28, FHDC1, DNASE1L3, EEPD1, FCMR, HLA-DRB3, NCF1B, SLC12A9, MICAL1, CD300E, VSIG10, KCNMB4, AOAH, ADAMDEC1, MYCL, SGPL1,
JAML, RIN2, HLA-DRA, SIGLEC24P, SETBP1, S100B, CCL2, FES, PRDM1, DUSP3, NCF2, SCN3A, CTSC, PLXDC2, FCGR3A, SLC2A5, TNFRSF1B, AFF3, SLC26A11, GPR171, FGL2, DENND2B, NLRC4, RXFP1, MAN2B1,
SBF2, RASSF2, TNFRSF10D, AGR2, LILRA6, TLR7, IRF8, SLFN12, IFIH1, TSPAN33, P3H2, FABP3, ZNF217, JAG1, NRG1, MILR1, SNX7, IGLON5, CD300C, CD200, CCR5, LYZ, PTPRE, SLC7A8, CCDC85A,
MS4A4E, UST, DDTL, IL4I1, OLR1, HLA-DRB4, FCN1, XAF1, CX3CR1, PYHIN1, IL7R, NKG7, MS4A4A, CLCN5, GASK1B, SIPA1L2, EVI2A, MVP, S100Z, SOCS3, VCAN, PDE1B, DHX58, P2RY13, TBC1D8,
SPNS3, P2RY12, TMEM200A, SH3TC1, CCR2, ANKEF1, NCF1C, BTN2A3P, ARL4C, CDK18, LILRA1, TICAM2, IFNGR1, CD14, LILRA2, ITGB7, DTNA, CYP2S1, SGK1, GPR82, CLEC4A, CEACAM3, UNC93B1, PREX1, DMXL2,
STAB1, SOAT1, MEFV, FBXO21, TNFRSF25, PALD1, ADRB3, KDM7A, CDKN1A, PLSCR1, PTPRO, AMOT, PIK3R5, NINJ1, ADAMTS10, CD180, MKNK1, SPP1, DISC1, FCGR1BP, TMEM86A, EPSTI1, DIP2B, STEAP4, TRPS1,
IMPA2, MEF2A, FAM170A, MXD1, AHRR, NSUN7, CYBRD1, FOS, SEC61A2, STK17B, WDR91, RNF19B, CCR1, HLA-DQB2, DSE, NAIP, HRH1, IRF4, ALOX15B, MS4A6A, ARHGEF10L, TLR1, SLC38A1, S100A9, LILRB2,
TMEM51, FOLR3, ARPIN, CYBB, GPR183, CCDC146, SAT1, SESN1, PKIB, TIFAB, SETD7, LAIR2, HLA-DRB1, COLGALT1, MEF2C, PCNX2, MARCKS, LRRK2, ASPH, TRIM26, TLR2, ITGAL, EMILIN2, CHCHD7, MARCHF1,
CEP112, BRI3, STARD13, GAA, IFIT1, IPCEF1, OTUD1, CLDN4, TNFRSF13C, CRIP3, RAB43, LILRA4, HNMT, PXN, IRF7, GIMAP8, LAT2, HLA-DQB1, CSF1R, ICAM1, HAAO, FUCA1, SIGLECL1, SORL1, MMP9,
LAP3, APCDD1, SKIDA1, SNAP25, MNDA, SMIM12, LAIR1, PLEKHG5, TRIM25, CLEC5A, CIITA, TFEB, WDFY4, MPEG1, TMEM243, FZD2, SERPING1, RPGRIP1, HAVCR2, SERPINF1, TLR8, CASP1, NUAK2, ZFP36L2, HCK,
PLAU, HPR, OSBPL11, PDE4B, SAT2, PLD4, CEACAM4, RNF144B, PDCD1LG2, MPPE1, NOD2, TNFSF18, KCNJ2, CTSO, NPL, CSF2RA, FAM20A, LRRC8C, PARP14, BLNK, HRH2, CXCL16, CD86, PCED1B, HLA-DRB5,
PIK3AP1, P2RY6, CD74, CST3, TTC7A, MAP3K8, ZNF366, NOXA1, ACP5, TNFSF13B, GLIPR1, HLA-DMB, SNX10, RESF1, MMP12, CCDC170, DDX60, RNASE6, SECTM1, EBI3, LGMN, HDAC9, TNFSF13, GPNMB, AIG1,
MX2, PLB1, RNF149, CBLB, GRN, TRIM36, LILRB5, RILPL1, GIMAP4, LY86, RASD1, SERPINA1, TESC, SH3BP5, FGL1, TBC1D9, SCN4B, SORBS3, PRR16, OAS1, PLD2, PTPN1, RAB7B, FLVCR2, FGD6,
OAS3, HMOX1, DDIT4L, SERPINB8, A2M, ZFP36, SLC7A2, FFAR2, CXCL1, LY96, RUNX3, FCGR3B, EFHD2, PLA2G7, RAB31, IL17RB, CXCL3, FOSL2, CEBPD, HADH, SIGLEC1, SFMBT2, ITPR2, FARP1, HEXB,
SYT17, CD101, EDNRB, MX1, GPR35, CASP5, CTSB, CES1, FGD2, SAMHD1, RNF43, SOD2, S100A8, GAS7, B3GNT5, SLC15A3, MS4A6E, CREB5, LRRK1, TMEM236, TRPM2, GPR68, CES1P1, DHTKD1, PPARG,
CPVL, LILRB1, SPINK2, ANXA5, GAS6, PIGR, MB21D2, SLAMF8, AKNA, MEIKIN, MS4A14, C1QB, MYO1E, CD1D, CD36, MAF, GADD45B, TMEM144, APBB3, PLBD1, MAML2, GHRL, TMPRSS13, PTAFR, RAPH1,
NME2P1, VSIG4, TNNI2, KIAA0930, F13A1, ABCG2, TMOD2, BCL6, ACP3, NAAA, PARP9, CACNB4, CPNE3, ARHGAP26, LRRC25, ABCG1, EPHB3, IL10RA, BTLA, SLFN12L, FCGR1A, LSP1, IL1R2, FCN2, TIGAR,
CREM, ACY3, GALNT3, LACC1, GPR84, PLXNB2, IL13RA1, AXL, ANKRD44, TBC1D14, DOCK4, MYCLP1, KCNE3, TNFSF8, TMEM106A
